# Hemochromatosis

Organism: Homo sapiens
Source: Harmonizome dataset HuGE Navigator Gene-Phenotype Associations
Set type: phenotype
Association: gene-phenotype associations by automated GWAS curation
Measurement: genetic association by text-mining

A metal metabolism disorder characterized by the accumulation of iron in various organs of the body. (Human Disease Ontology, DOID_2352)

Genes (98):
TLR9 SLC11A2 FTL MON1A SOD2 SMAD4 CYBRD1 GDF15 FTH1 F2 TFR2 BMP4 HLA-B CCL2 HIF1A HP HFE B2M SMAD5 SLC39A14 BMP6 GAST FXN ALAS2 EXOC6
PGRMC2 DHCR7 IL1B ABCB7 IL10 IL6R HLA-DRB1 TMPRSS6 F5 CUBN HMOX1 TGFB1 MPO NEO1 ADAM12 MT-TL2 HAMP HLA-A TNF TFRC PNPLA3 IL6 BTBD9 BMP2 NOD2
MSH2 PON1 EIF2AK1 MCOLN1 FLVCR1 PGRMC1 OGG1 SLC40A1 ZNF202 APOE SLC22A12 CP PCSK7 GC TF ACO1 BACH1 IL1A FUT2 KRT18 HJV GDF2 SLC25A37 HRES1 STEAP3
IREB2 SMAD1 HPX FURIN MLH1 HEPHL1 STAT5B GSTP1 PICALM PCSK9 CCR2 AGT CD163 HMOX2 JAK2 EPAS1 SLC46A1 KRT8 TLR4 BCO1 LCN2 HBB CALR
